POLYMICROGYRIA, PERISYLVIAN, WITH CEREBELLAR HYPOPLASIA AND ARTHROGRYPOSIS
Rattus norvegicus, Rat Genome Database disease ontology annotations

Identifier: DOID:9008864
Synonyms: NEDSPLB; neurodevelopmental disorder with spasticity, hypomyelinating leukodystrophy, and brain abnormalities; perisylvian polymicrogyria, cerebellar hypoplasia, and arthrogryposis; PMGYCHA
Parent terms: is a cerebellar hypoplasia; is a complex cortical dysplasia with other brain malformations 14B; is a arthrogryposis multiplex congenita
Evidence codes: ISO sequence orthology

Genes annotated directly (1):
- Pi4ka (phosphatidylinositol 4-kinase alpha): ISO from OMIM; ISO from ClinVar PMID:25741868
